# positive regulation of antimicrobial humoral response

Organism: Xenopus tropicalis
Source: Gene Ontology annotations
Aspect: biological process
Evidence codes: IBA biological aspect of ancestor; IEA electronic annotation

Any process that activates or increases the frequency, rate, or extent of an antimicrobial humoral response.

Genes annotated directly (3):
- acod1la (aconitate decarboxylase 1 like gene a [provisional]): acts upstream of or within, IEA | involved in, IBA
- acod1 (aconitate decarboxylase 1): acts upstream of or within, IEA | involved in, IBA
- acod1lb (aconitate decarboxylase 1 like gene b): acts upstream of or within, IEA | involved in, IBA

Identifier: GO:0002760
Synonyms: up regulation of antimicrobial humoral response; up-regulation of antimicrobial humoral response; upregulation of antimicrobial humoral response
Parent terms: is a regulation of antimicrobial humoral response; is a positive regulation of response to biotic stimulus; is a positive regulation of humoral immune response; is a positive regulation of defense response; is a positive regulation of response to external stimulus
Regulates: positively regulates antimicrobial humoral response
